Organism: Mus musculus
Source: Alliance of Genome Resources disease annotations
Evidence codes: IEA electronic annotation

Associated genes (1):
- Erbb4 (erb-b2 receptor tyrosine kinase 4): implicated via orthology, IEA based on ERBB4 (Hsa)

Disease: amyotrophic lateral sclerosis type 19
An amyotrophic lateral sclerosis that has material basis in mutation in the ERBB4 gene on chromosome 2.
Identifier: DOID:0060210
Synonyms: ALS19; amyotrophic lateral sclerosis 19
Parent terms: is a amyotrophic lateral sclerosis
